Organism: Danio rerio
Source: FishEnrichr library GO Biological Process 2018
Set type: genes annotated to a Gene Ontology biological process

Genes (51):
- gle1 (GLE1 RNA export mediator)
- cerkl (CERK like autophagy regulator)
- adcyap1a (adenylate cyclase activating polypeptide 1a)
- tbx2b (T-box transcription factor 2b)
- map2 (microtubule-associated protein 2)
- med12 (mediator complex subunit 12)
- kcnc3a (potassium voltage-gated channel subfamily C member 3a)
- dtnbp1a (dystrobrevin binding protein 1a)
- dcdc2b (doublecortin domain containing 2B)
- map4l (microtubule associated protein 4 like)
- srrm4 (serine/arginine repetitive matrix 4)
- plp1a (proteolipid protein 1a)
- fgf3 (fibroblast growth factor 3)
- fxr1 (FMR1 autosomal homolog 1)
- hdac1 (histone deacetylase 1)
- lrsam1 (leucine rich repeat and sterile alpha motif containing 1)
- cbx6a (chromobox 6a)
- htt (huntingtin)
- pbx4 (pre-B-cell leukemia transcription factor 4)
- rb1 (retinoblastoma 1)
- manf (mesencephalic astrocyte-derived neurotrophic factor)
- cnot8 (CCR4-NOT transcription complex, subunit 8)
- vsx1 (visual system homeobox 1 homolog, chx10-like)
- dlx3b (distal-less homeobox 3b)
- pnpla6 (patatin-like phospholipase domain containing 6)
- fxr2 (FMR1 autosomal homolog 2)
- phox2a (paired like homeobox 2A)
- dlx4b (distal-less homeobox 4b)
- cdk5 (cyclin dependent kinase 5)
- pdzd7b (PDZ domain containing 7b)
- gas7a (growth arrest specific 7a)
- gdnfa (glial cell derived neurotrophic factor a)
- stmn1a (stathmin 1a)
- stmn2a (stathmin 2a)
- cdh11 (cadherin 11, type 2, OB-cadherin (osteoblast))
- isl1a (ISL LIM homeobox 1a)
- stmn2b (stathmin 2b)
- adcyap1b (adenylate cyclase activating polypeptide 1b)
- vdrb (vitamin D receptor b)
- stmn1b (stathmin 1b)
- adgrl1
- fmr1 (fragile X messenger ribonucleoprotein 1)
- six1b (SIX homeobox 1b)
- plp1b (proteolipid protein 1b)
- cdh4 (cadherin 4, type 1, R-cadherin (retinal))
- sox2 (SRY-box transcription factor 2)
- fezf2 (FEZ family zinc finger 2)
- stmn3 (stathmin-like 3)
- stmn4 (stathmin-like 4)
- hsd17b4 (hydroxysteroid 17-beta dehydrogenase 4)
- pdzd7a (PDZ domain containing 7a)

Set: neuron development (GO:0048666)
